Organism: Drosophila melanogaster
Source: Alliance of Genome Resources curated wild-type expression

Genes expressed here (3):
- Dh44-R1 (Diuretic hormone 44 receptor 1): (adult stage, in situ reporter)
- Dop1R1 (Dopamine 1-like receptor 1): (adult stage, in situ reporter)
- Gfrl (Glial cell line-derived neurotrophic family receptor-like): (adult stage, in situ reporter)

Structure: wedge
An aglomerular, bilaterally paired synaptic neuropil domain that is the inferior-most domain of the ventrolateral neuropils, lying between the anterior and posterior ventrolateral protocerebrum (AVLP and PVLP) and posteriorlateral protocerebrum (PLP), and the saddle and gnathal ganglion. The wedge is lateral to the inferior fiber system and vest. It receives synaptic input from the saddle and the antennal mechanosensory and motor center (AMMC) within it. This includes direct sensory input from antennal mechanosensory neurons that also innervate the AMMC.
Identifier: FBbt:00045027
Synonyms: inferior ventrolateral protocerebrum; inferior VLP; IVLP; VLCi; WED
Parent terms: is a synaptic neuropil domain; part of ventrolateral neuropils
